GO term: beige fat cell differentiation
Species: Mus musculus
Database: Gene Ontology annotations
Description: The process in which a white fat cell acquires specialized features of a beige adipocyte. Beige adipocytes reside within white adipose tissue and can be induced to produce heat in response to cold exposure or certain stimuli, resembling brown adipocytes.
Identifier: GO:0160274
Synonyms: brite fat cell differentiation; brown-in white fat cell differentiation
Parent terms: is a fat cell differentiation
Aspect: biological process
Evidence codes: IDA direct assay

Genes annotated directly (3):
- Ehmt1 (euchromatic histone methyltransferase 1): involved in, IDA PMID:35978186
- Pparg (peroxisome proliferator activated receptor gamma): involved in, IDA PMID:22405074
- Prdm16 (PR domain containing 16): involved in, IDA PMID:21123942; IDA PMID:22405074; IDA PMID:24439384; IDA PMID:35978186
